Organism: Arabidopsis thaliana
Source: AGRIS AtRegNet (part 1 of 2)

DAP-seq targets, PMID 27203113 (3000):
G6PD2, AT5G40800, AT4G09340, DGS1, cPT4, PRA8, AT1G48090, AT4G04145, AT2G09800, MLO12, HB-1, CAM5, IBR3, SEC8, AT4G11845, AT5G22760, AT4G28800, AT3G05155, AT1G24600, AT3G43825, AT3G18950, KIN11, NDPK2, ABCB7, AT5G28935,
AT4G08800, AT3G19200, DOF1, PK1B, AT1G21580, AT5G19485, AT1G02391, AT3G61410, AT3G27770, RAP2.1, AT5G60460, OMTF3, AT5G35066, PHO1, PAB8, AT1G50954, ERF7, AT1G40230, CYP77B1, PUB23, AT1G74330, AT1G32190, GIK, AT3G63095, AT5G10410,
AT3G24190, RLP32, BCA3, MYB112, SCO3, RLP50, AT5G51420, AT1G16858, BRG3, HAT14, AT3G16510, CYP76C6, AT4G22640, BBX30, AT3G49820, AT5G44720, AT1G30870, AT3G14395, IRT2, AT4G01985, AT2G14220, AT1G58235, AT2G30020, AT2G19806, AT5G48790,
AT3G22142, CER3, AT3G22415, AT1G68500, ABCG42, AT1G67300, SLD2, AT1G08315, TPR12, AT1G55680, TRM5, AT5G60760, CIPK15, ASPG1, AT1G52510, AT4G10160, AT4G10720, AT3G52470, MAN5, AT3G47980, ARF16, AT4G15620, GLY3, ILR2, AT4G38260,
AT1G45140, AT2G28270, PHT4;2, AT4G09560, FLA9, AT2G21830, AT1G34200, AT3G21460, AT5G55040, AT5G55855, AT1G30440, AT2G28120, GulLO6, GH3.4, AT1G73610, AT5G19570, AT1G14518, AT1G72240, AT5G15700, AT4G22190, BGAL5, TET3, AT1G14780, GH3.17, AT2G03250,
AT4G21920, HSP17.4, APG8A, AT2G19980, AT2G47250, MPK20, AT2G24615, AT4G35240, cPT5, NRT1.5, FRS5, SIAR1, AtATG18a, AT5G48340, SYP32, PYL12, AT5G50230, AT3G07350, AT5G57710, AT4G23520, RAP2.6, AT4G37483, AT2G34240, AT1G75388, EB1B,
AT4G00467, AT4G05150, LOI1, AT2G26690, BRCC36A, ORP2B, AT1G80250, HEN4, AT3G42150, AT3G15530, AT3G09000, AT2G40460, AT3G16370, AT5G02970, AT1G16350, AT1G71828, AT3G23020, AT3G46350, CEG, AT4G03010, ARF19, FIP1, AT1G54890, TTL3, AT1G26270,
AT1G71690, AT1G80130, AT5G57700, AT2G13660, AT5G23850, MTM1, AT1G55230, SRC2, ACT1, AT2G45720, UGT72B3, CYP77A6, AT5G12940, AT1G74820, PRA1.G1, AT3G09405, AT3G25950, AT1G24405, AT3G25960, AT2G43445, AT3G09140, AT3G02400, AT5G60580, AT1G19410, IQD11,
AT5G24155, AT5G15750, AT3G24860, PDIL5-4, GLIP2, AT5G16567, AT1G50603, AT2G36570, CNGC18, REV, CIB5, XTH32, AT3G47250, AT5G65300, AT1G66245, AT1G56385, BAG4, PGIP1, ABR1, AT4G13110, AT1G09490, AT3G53140, AT3G15680, CYP96A5, AT3G22070,
AT5G06700, AT1G54310, RHL41, ATVPS33, AT2G26680, CYP735A2, GATA14, TOR, PP2C5, AT1G27200, AT5G09820, AT5G17460, RACK1C_AT, AT3G51180, OEP16-1, AT1G61750, VIP2, AT3G09850, AT1G65385, AT3G43180, NPC2, AT1G68570, AT5G23950, NGA2, LURE1.2,
AT3G28770, NRT2.5, AT2G20784, TOPP9, SBTI1.1, AT2G02680, EDA6, VAB2, PUR ALPHA-1, ALC, BPA1, LCR31, AT1G56670, AT3G46570, AT4G16140, AGP24, YUC1, AT5G58680, AT5G42210, AT3G29776, KAI2, C/VIF2, AT5G60320, AT3G53600, AT3G13140,
RFC2, AT1G04910, AT4G11290, AT5G52660, MIR390a, BPM1, HXK3, AT3G29240, TLP-3, AT1G55928, WRKY28, PDIL1-3, IRT1, SR45a, GLT1, ABCA5, NIP6;1, AT3G10440, UGT78D1, AT3G16710, PLP8, EDA34, AT3G28830, NF-YA10, BGLU28,
SEC15A, ERD2, AT2G30990, AT3G10510, SK41, AT1G20740, AT2G09187, AT4G29780, BT3, AT5G63170, AT3G23420, AT5G32563, MIR166a, AT4G33940, AT5G63100, BBX12, AT5G11425, MGT4, BG_PPAP, AT3G32387, AT2G43140, AT3G55720, AT5G16040, NTT, LLG3,
RABA5E, TPS12, GAD3, AT4G36640, AT5G15400, MGD1, HCA2, TRP1, AT1G57740, AT5G10110, PHT1;7, AT4G18320, SIB1, AT3G25870, NUDT2, NAC046, AT2G22905, WRKY24, AT3G07320, XTH12, AT1G20490, ZF14, AT3G43315, ZIP4, SPS3F,
AT4G38760, AT3G04900, BG3, AT2G15300, AT1G68470, AT2G07835, PLP9, WRKY30, AT5G66790, AT2G04280, AT3G10350, AT1G29760, AT2G21290, AT5G27095, AT1G25370, AT5G67550, RRP4, CXE20, AT4G18680, MAPKKK16, AT4G36660, AT4G37690, AT1G69860, AT1G68552, AGF1,
MCM8, MENG, MAP70-1, PUP14, GPP1, SPDS3, AT5G53500, ACHT3, AT4G05071, ProT3, AT5G21910, MYB108, AT1G73930, AT2G32710, AT4G37660, AT3G28450, AT1G10650, GLR2.2, AT1G49475, TIP2, DCL4, AT3G12000, AT5G40450, AT2G13720, XERICO,
AT5G16380, BHLH92, AT2G01680, IQD19, WNK1, MLO15, AT2G42270, AT1G32172, NIP5;1, AT1G29140, SMC5, AT2G21990, AT5G50100, ADF5, AT1G29465, AT3G48510, AT4G04221, AT1G36030, AT2G37580, AT1G43810, AT1G08390, AT3G28695, AT5G42570, ACO2, AT1G56555,
AT3G54400, AT1G32630, AT1G69160, AT4G17560, TRS120, CYP86A2, CHX9, CESA5, AT4G02325, RAD23B, AT5G33439, BUB3.1, AMT1;3, AT3G03890, AT3G44710, AT4G22160, AT3G23040, GLC, HIR1, AT1G58170, AT1G61620, NAR1, AT2G35920, AT5G56990, AT1G09160,
DES1, UMAMIT44, SRT1, AT1G66990, AT1G11265, TLP8, AT3G57020, AT1G26850, BEL10, AT1G70390, GA3OX2, PIF4, AT3G03726, ANAC087, AT2G46550, AT4G01640, AT2G14500, IBH1, WNK4, AT3G05610, AT3G14120, ABCG5, RHL1, AT3G26540, AT2G15270,
MYB33, NFU4, AT5G65290, PPa4, KCS11, AT5G41760, IPT8, AT5G45220, AT1G11210, AUF2, CYP84A4, AT3G06000, AT1G27090, AT5G11225, GCR1, AT1G62301, NET1A, AT3G26130, AT1G24610, BHLH100, BSK9, AT2G35570, AT5G13810, APEM9, IBR5,
AT5G57123, AT4G11177, AT2G06885, COBL5, AT5G42860, AT5G21020, AT1G19500, LCR67, OMR1, CWINV2, LHT2, AT2G04100, AT3G29037, COR413-PM1, AT5G52020, CAX7, AT1G42710, PIRL1, AT2G25760, FZF, AT5G28052, VHA-A1, AT5G14840, NIG, PLPB,
AT1G29980, AT1G07190, AKRP, AT3G13010, AT3G62840, SAT32, ABF1, MIND, ANL2, UMAMIT32, AT1G76610, AT3G26460, bZIP7, CYP72A14, AT3G22810, AT5G23970, MYB25, SLP2, CYP81D5, PAO3, AT1G69080, HDA6, EXPA19, AT1G77640, ANK1,
AGP18, AT4G08033, AT1G11380, sks10, HB25, ARC6, AT1G55915, AT2G05770, EME1B, COL4, AT2G13300, AT3G09010, ABCI21, AT1G10585, HVA22A, AT3G28330, AT5G40310, AT3G26782, AT5G46900, AT1G28685, PIMT2, AT2G29654, AT1G62730, AT2G43720, AT2G45820,
UBC13, AT4G16060, AT3G44950, AT2G40233, AT1G01570, AT4G18030, AT4G13615, IQD20, AT5G41280, AT3G21338, AT3G01516, EMB2296, AT4G29020, NRPB7, AT2G38695, ZIFL1, QUA1, FOLT1, UMAMIT20, AT4G35730, TCP1, AT4G14740, ABCG32, AT5G37540, AT1G80230,
AT5G12070, PUB4, BTI3, DCP5-L, PDF1.4, GSO1, AT1G56120, ATB' GAMMA, AT-HF, AT1G51840, AT2G31990, AVP1, CAF1a, AT2G37310, RHS12, AT5G06260, AT2G33630, AT1G27020, AT5G57570, AT1G63040, AT3G05000, AT2G20790, AT1G44180, SCL14, AT4G17700,
AT1G06640, LRP1, AT1G16860, RAD9, ACBP4, AT1G20132, CHR17, SCPL11, AT3G48860, AT1G34575, AS2, TRFL2, LPPgamma, AT5G16280, AT2G13180, LTP12, AT5G18430, WDR5a, AT4G12650, AT5G42370, AT1G62520, AT5G47020, AT2G11462, COR314-TM2, TPS21,
AT5G55070, PERK8, AT1G62333, AT5G42825, APRR4, AME3, AT5G01170, AT1G68270, AT1G63230, PG2, AT5G19840, AT4G32190, BGLU6, OBP4, AT4G12825, AT3G45390, UNE9, AT5G61550, AT2G47720, ALPHA DOX2, AT3G11210, AT4G23740, NRT2:1, ATB BETA, MRB1,
AT1G20800, AT2G18670, AT1G76920, GATA11, AT1G75760, AT4G39570, AT2G31930, AT2G22900, SPL8, UBC9, GAUT1, AT4G11310, LSH2, AT4G33730, RLP34, DD18, ATSAC1B, AT2G41178, LRL1, AT3G57450, GMII, AT1G44770, AN, AT1G16810, RAB28,
AT1G10410, BSK10, FDM3, AT5G52880, ARR11, DOX1, AT1G10280, TAS3b, AT5G19960, AAP5, AT5G49800, AT1G67620, ZW18, TBL27, APG12B, GH9B1, MKK6, AT3G62380, TBL41, IPT6, AT1G15450, CYP98A3, MLP28, AT5G01910, PLDALPHA3,
EFR, ELIP1, AT1G77830, AT5G33382, AT5G27930, AT1G69150, AT2G37035, AT3G47490, CESA1, MURE, BOP1, AT2G23120, AT2G06555, AT5G49320, AT4G34415, AT1G22850, AT5G19640, AT5G48130, MES5, AT5G07870, AT1G09800, AT3G26770, IDL5, AGL90, PLDP2,
AT5G26790, AT5G43870, AT5G61412, TPR3, AT3G33109, AT3G62200, AT5G19630, AT5G25210, COR15B, AT5G62290, AT3G53730, AT5G66770, AT3G11591, eIFiso4G1, RECQ4A, YAB5, AT1G78260, AT5G53750, FLA8, AT2G04680, SEC14, AT3G44005, PPOX, AT5G60700, AAE17,
AGL98, RGP2, AT5G04160, PAI2, AT5G19315, PPDK, AT2G07716, AT1G32860, EMB1586, ETP1, RD26, AT3G60286, ACT12, AT5G45730, FD3, AT5G20560, AT1G13930, FAD6, AT3G21330, AT2G40230, RCE1, AT2G06906, AT1G64140, AT5G56410, AT2G31271,
AT2G42220, CYCD1;1, AT3G55430, AT2G16660, ATCS, AT1G60580, AT3G04010, NAC047, ELO3, AT4G23915, NLP7, CYP71B31, AT4G15700, SDR2, AT5G38720, AT1G31175, AZG1, GH9B17, AT4G09890, AT1G65342, ACAT2, CRCK1, SWEET10, EDA5, AT3G05510,
RAP2.10, AT5G11720, RWA2, ChiC, AT5G11460, AT3G59710, AT2G29220, AT5G44320, RLP36, Tic20-I, AT4G22066, PGPS2, AT5G15870, AT4G09530, AT1G29720, CYSA, TBL16, AT5G65615, AT1G29160, AT1G31300, AT3G29572, CHX24, AT5G57340, AT3G06778, AT1G36420,
AT4G17840, AAO2, CLC-F, UGP1, DEG1, AT1G36150, CER4, GATL2, ANNAT1, AT2G16990, FRS9, AT3G19010, CSLA10, HS1, AT3G42174, AT3G51360, UPM1, AT4G38401, AT2G39500, AT1G28570, AT4G35985, AT4G06594, AT1G18486, AT1G28447, AT4G16855,
AXS2, GlcNAc1pUT1, CYP706A4, WSD1, AT2G01610, CYSB, AT1G35570, VLN3, AT3G04500, GH9A1, AT3G20790, AT5G57120, AT3G50860, AT1G07901, CYP96A15, RAD23A, TBL2, AT1G08050, AT2G29970, ABO5, AT4G24805, RALFL14, AT3G29570, AGL20, AT3G02900,
MIR408, AT5G01150, AT4G20190, LAC8, AT3G47580, ACS5, EMP1, PRN, AT4G06526, AT5G49110, CYP705A1, ATA27, AT3G50210, AT2G37980, SUN1, AT2G01422, AT3G41761, AT4G27435, AIRP1, AT2G28690, AT4G03823, AT3G49040, PLDBETA1, SEC6, SDF2,
AT4G23760, AT4G28080, GPAT6, PTAC5, AT1G10770, LACS3, AT4G14930, PBC2, AT1G78010, AT4G01130, CER2, BAG1, AT5G10150, RAD51D, AT5G24830, AT5G61990, PSB29, AT2G27630, AT2G43480, AT1G71950, RHC2A, AT5G59100, LOG1, DEAR2, PCS1,
AT5G35605, ESP, CSY3, MTHFR2, RPB5C, AT2G39805, IDL2, AT5G16100, AT5G64550, AT1G77730, TUB4, AT1G64380, AT2G25185, AT1G12440, PER64, RR1, AT2G20060, AT1G11390, MCT2, AT4G34480, AT4G16748, AT3G27140, AT5G54990, OFP16, TIP,
UTR1, AAE12, AT1G77680, ATPD, MYB122, AT1G23205, AT3G30733, AT3G09505, AT1G61080, ACS6, AT3G62620, AT4G02420, MYB73, AT3G20541, AT1G77500, AT5G02350, AT3G26612, AT5G01280, AT5G62910, AT4G29276, AT2G37370, AT5G41140, AT1G07280, AT3G25725, KAT1,
AT2G25130, AGD1, AT2G18570, G18E, AT3G25210, CDSP32, AT5G60190, CYP94B1, AT5G07710, AT5G14110, AT5G55970, CLE12, AT4G02555, AT2G39610, AT4G32530, COPT3, AT4G38405, AT4G24760, AT2G30780, AT1G61093, AT5G07420, AT2G26800, PUT4, SCL3, PAP13,
AT4G19220, AT2G09860, AT1G17340, MAMI, AT4G17800, BSK7, DIM1A, AT5G48020, AT4G01000, KPHMT1, AT2G27130, AT5G36100, EXL4, AT3G10439, GCN2, XYL1, AT3G27800, AT2G27430, EDS16, AT1G35700, PP2-A13, AT3G14890, AT1G68390, AT4G10490, AT4G17760,
AT1G11550, AT4G21926, AT1G66235, MYB58, XIB, AT3G47680, ENODL1, ABCB13, RBL3, AT5G44630, BTI1, AT2G02061, CRK29, AT5G28295, PAP2, AT3G61980, iqd15, AT1G29790, AT5G01215, ATPMEPCRC, ZIP3, PP7, EXLA3, AT3G49980, IDD11,
SLO2, AGP6, AT3G05100, AT1G59970, AT5G38310, RGF2, AT5G44570, AT5G13520, EXL7, AT1G45010, CAT2, SYP123, AT1G47520, LRB3, SOS5, AT5G19370, OFP10, VPS46.2, AT5G06980, emb1129, FMO GS-OX4, ERD7, AT1G35430, AT1G22480, AT3G21290,
AT4G26980, MMZ3, FBA2, CSN5A, AT1G32650, NUDX25, AT5G47600, AT4G05030, XTH20, AT1G09880, AT2G43235, LOS1, PIN5, MEE4, AT4G16550, AT5G21005, GASA2, AT1G51870, AT1G67900, AT1G67350, PRF5, CYP735A1, HIPP20, RLP33, AT5G61880,
AST91, ATCSA-1, AT5G11940, sks15, AT3G19690, AT4G39838, AT3G02740, WRKY11, XXT3, IDD12, JAX1, AT3G59052, AT5G50012, AT5G12050, AT5G32690, AT2G04625, AT1G08900, CML41, KNATM, AT4G18660, HSP101, AT1G58037, AT1G64142, FRO2, ABCG39,
AT4G33060, AT5G03130, XT2, CSLA02, BGLU1, GSTU6, AT3G17712, AT2G43141, AT1G06070, AT4G18250, AT3G33055, AT2G48090, AT3G17550, HKL3, AT3G05640, CXE12, AT5G34930, AT1G24620, GSTF11, AT5G51490, MES6, EMB2730, AT5G56880, PYD4, AT2G40400,
MRLK, ENODL2, AT1G09470, AT3G51990, AT2G36970, HAM2, AT5G62560, AT1G50660, NPL41, AT2G12960, AT1G10640, AT5G37145, AT5G22160, CEL3, HAT1, AT2G33010, AT3G21300, AT2G01720, AT2G10555, AT1G17430, AT5G11090, AT3G54460, AT5G26630, AT3G25716, AT5G05140,
AT1G63420, AT5G56310, PERK12, TT4, UBC6, AT3G16670, AT1G72190, AT5G39970, SUN2, MIR779, PIN3, HVA22D, AT3G19035, AT4G36610, CHLM, RD20, PPC3, AT1G20280, AT3G02610, AT4G24110, RGF9, SSI2, CYP704A1, DTX35, AT1G66190,
AT3G43270, AT2G44800, AT1G71490, AT2G45040, NAC075, AT5G49560, AT2G37435, AT5G16300, SLOMO, AT1G33785, AT3G60110, CDKC2, WAVH2, AT2G36320, AT3G57420, KIN1, AT1G67420, TBL5, MIR848, AT5G60080, AT2G36470, AT1G30180, AT1G12411, CSY1, AT1G31220,
AT2G38730, UGT75B1, A/N-InvC, AT5G11570, AT2G16810, APO3, AFH1, AT3G25630, KEA1, FMO GS-OX3, AT2G01970, AT5G14890, AT5G45715, AT3G29375, AT5G54700, AT5G14680, AT2G07420, OFP12, AT5G31770, AT5G41870, AT2G22088, AT3G16800, AT1G52855, AT1G30200, SWEET1,
ILL6, UGT78D3, AT1G62970, AT4G19720, SPS2, COR47, AT5G40540, AT5G12850, sks11, AT5G17540, AT1G02870, ROXY1, MAP65-8, AT1G63720, AT3G47400, RLK902, AT2G26240, BME3, PH1, AT2G42310, AT5G61510, AT3G12050, BGLU47, SULTR3;4, AT1G27890,
AT4G30460, AT4G26870, AT2G23850, FMO, AT4G01860, AT3G21320, AT5G62065, AT3G23860, CKX2, SRF5, AT5G62280, AT3G56370, AT5G21280, RCI3, AT4G18823, AT1G09320, AT3G14820, AT4G10270, AT2G13274, AT5G30628, TAF13, AT5G58150, AT2G02620, AT5G51670, AT1G30700,
ATML1, PHR1, AT1G33811, AT2G22070, PDC3, FP3, AT5G15140, AT5G46870, MYB13, AT1G04560, RAD4, TET9, AT3G07870, AT1G33020, AT2G27700, AT3G55920, AT2G18480, SIG2, BZO1, MSL4, PWP2, AT1G56470, HBT, AT4G34170, AT2G33170,
AT3G44430, AT2G42360, AT4G08210, AT5G59840, SBT3.5, AT1G07870, SDH2-1, AT2G38010, NAC060, DEP, RALFL33, AT3G48450, SHOC1, AT2G47890, AT2G23690, AT4G34910, AT3G44820, BRD4, ROC3, IQD3, AT2G05500, AT4G30970, CSI1, AT3G07120, AT3G26930,
RBP45B, AT2G17695, UDG4, RSL1, AT1G10090, GATL7, AT4G23950, DEAR3, AT4G08867, AT3G56460, AT2G36030, SOL1, PSBP-1, AT5G49920, AT3G22850, AT3G14800, AT2G42230, AT1G15590, AT1G13640, JMJD5, CLC-D, CIPK25, PEX12, AT1G17350, AT1G22030,
MIR157a, AT1G49650, CYP82G1, PGIP2, ERF4, AT3G09385, POM1, AT5G51590, LTP4, AT3G46430, AT5G37170, PLP3b, KCO5, AT5G43040, SPHK2, AT5G33330, AT1G10690, AT1G14680, AT3G55573, LBA1, PME2, AT1G68220, AT5G41810, HAG1, PME61,
NTRC, SULTR1;3, CYP707A3, LCR72, UMAMIT12, AT2G43700, AT5G49665, AT2G36090, ARI7, OLEO4, RPS2, AT1G75370, AT4G02660, AT3G60897, AT1G07220, GRXS13, AT5G07030, AT1G76020, AT4G10130, EXO70H7, AT3G13370, AT5G56100, LTP, AT5G47290, AT5G10130,
UGT71C2, CCP2, AT3G14431, HAI2, PSBO1, AT5G58090, ABCG12, AT3G58795, LRR XI-23, AT1G15190, AT5G61350, AT1G61900, AT4G03115, RKP, AT2G24650, AT2G25910, AT2G32520, SRF7, NRS/ER, AT5G10350, AT1G62880, AT2G45290, LSP1, TINY2, E12A11,
AT1G01210, AT3G52955, AT1G53625, AT1G74640, AT4G36150, AT2G18690, AT2G25210, AT2G15750, AT3G09160, AT1G55440, GATA9, AT4G23420, YUC6, AT4G24160, MUB5, RABB1a, AT3G46760, FLA2, AT3G60420, RAV2, AT4G13266, FRO1, AT3G48240, SLK1, LARP1b,
AT5G11650, AT1G31240, CYP72A7, AT2G45710, AT1G09483, AT3G18880, NRT1.1, PRHA, AT5G44575, AT5G55893, EXT3, ATM, AT3G61540, RABB1C, AT3G30740, AT5G50150, STP1, AT1G57650, emb2742, AT5G17250, IAA29, CYCP1;1, ATHAL3B, AT3G06240, RTNLB3

Transcription factor: CBF2 (AT4G25470)
